Relations of Homo sapiens RGS9BP in curated interaction databases, through Pathway Commons

RGS9BP interacts with ATG9A (BioGRID) [PMID 33961781]; CD320 (BioGRID) [PMID 33961781]; DDX39A (BioGRID) [PMID 32393512]; HGS (BioGRID) [PMID 33961781]; KIAA0319L (BioGRID) [PMID 33961781]; LRP10 (BioGRID) [PMID 33961781]; MINDY1 (BioGRID) [PMID 33961781]; MLST8 (HPRD) [PMID 12119397]; NBR1 (BioGRID) [PMID 33961781]; PRELID1 (BioGRID) [PMID 33961781]; RABEP1 (BioGRID) [PMID 33961781]; RABEP2 (BioGRID) [PMID 33961781]; RABGEF1 (BioGRID) [PMID 33961781]; RGS9 (BioGRID/HPRD) [PMID 12119397, 21511947]; RNF115 (BioGRID) [PMID 33961781]; RNF149 (BioGRID) [PMID 33961781]; SLC12A6 (BioGRID) [PMID 33961781]; TMEM179B (BioGRID) [PMID 33961781].